# MITF 21258399 CHIPSEQ MELANOMA HUMAN (part 1 of 2)

Organism: Homo sapiens
Source: ChEA3, literature ChIP-seq library
Content: genes bound by the factor in one published ChIP-seq study

Putative targets (5155):
A4GALT, AAAS, AAK1, AASDH, AATF, ABCA13, ABCA15P, ABCA17P, ABCA4, ABCB6, ABCB9, ABCC1, ABCC12, ABCC2, ABCC4, ABCC5, ABCD1, ABCF1, ABCF3, ABCG5, ABHD12, ABHD17A, ABHD17C, ABHD2, ABHD4,
ABHD6, ABI1, ABL1, ABL2, ABLIM1, ABLIM2, ABR, ABTB2, ACACA, ACAD9, ACAN, ACAP2, ACAP3, ACBD6, ACD, ACIN1, ACOT11, ACOT13, ACOT7, ACOX1, ACOX2, ACOX3, ACP5, ACP7, ACR,
ACSBG2, ACSF2, ACSF3, ACSL1, ACSL6, ACSS1, ACTBL2, ACTL6A, ACTL8, ACTN1, ACTN2, ACTN4, ACTR1B, ACTR3, ACTR5, ADA, ADAM10, ADAM11, ADAM12, ADAM23, ADAM30, ADAMTS14, ADAMTS16, ADAMTS17, ADAMTS3,
ADAMTS8, ADAMTSL3, ADAMTSL5, ADAP1, ADAR, ADARB1, ADARB2, ADAT3, ADCK1, ADCK5, ADCY2, ADCY9, ADD1, ADD3, ADGRA3, ADGRB3, ADGRD1, ADGRE3, ADGRF2P, ADGRG1, ADGRG6, ADHFE1, ADI1, ADIPOR1, ADK,
ADM, ADNP, ADNP2, ADORA2A, ADRA2C, ADRM1, ADSL, AEBP1, AEBP2, AFAP1L1, AFF1, AFF3, AFF4, AFG1L, AFG3L2, AFTPH, AGA, AGAP1, AGAP5, AGBL4, AGBL5, AGER, AGO3, AGO4, AGPAT2,
AGPAT3, AGPAT4, AGPAT5, AGRN, AGT, AGTPBP1, AGTRAP, AGXT2, AHCY, AHCYL1, AHCYL2, AHI1, AHNAK, AHRR, AHSA2P, AIMP2, AK1, AK2, AK5, AK7, AK9, AKAP1, AKAP10, AKAP12, AKAP13,
AKAP6, AKAP8, AKAP8L, AKAP9, AKNAD1, AKR1A1, AKR7A2P1, AKT3, ALDH1B1, ALDH2, ALDH7A1, ALDH9A1, ALDOA, ALG1, ALG14, ALG5, ALG6, ALG8, ALG9, ALK, ALKBH2, ALKBH4, ALLC, ALPK3, ALS2,
ALX1, AMACR, AMD1, AMDHD1, AMDHD2, AMHR2, AMOTL1, AMOTL2, AMPD2, AMZ1, AMZ2, AMZ2P1, ANAPC11, ANAPC13, ANAPC4, ANAPC5, ANGEL1, ANGPT2, ANGPTL6, ANGPTL7, ANK2, ANK3, ANKH, ANKRD10, ANKRD11,
ANKRD12, ANKRD16, ANKRD23, ANKRD26, ANKRD27, ANKRD28, ANKRD30BL, ANKRD33B, ANKRD35, ANKRD37, ANKRD39, ANKRD40, ANKRD42, ANKRD44, ANKRD46, ANKRD50, ANKRD54, ANKRD6, ANKRD9, ANKS1A, ANKS1B, ANLN, ANO1, ANO6, ANO7,
ANO8, ANO9, ANP32A, ANP32B, ANTKMT, ANTXR1, ANTXRL, ANXA13, ANXA2, ANXA4, ANXA5, ANXA9, AOC1, AOX1, AP1B1, AP1G1, AP1S1, AP1S2, AP2A2, AP3D1, AP3M2, AP3S1, AP4M1, AP5Z1, APBA1,
APBA2, APBB2, APBB3, APC, APC2, APCDD1, APCDD1L, APEX1, APH1B, APIP, APOD, APOL4, APOLD1, APOO, APP, APRT, AQP1, AQP12A, AQP2, AQP7, ARAP1, ARAP2, ARC, ARF4, ARFGAP1,
ARFGAP2, ARFGAP3, ARFGEF2, ARHGAP1, ARHGAP10, ARHGAP12, ARHGAP15, ARHGAP17, ARHGAP18, ARHGAP23, ARHGAP24, ARHGAP25, ARHGAP26, ARHGAP28, ARHGAP31, ARHGAP35, ARHGAP4, ARHGAP42, ARHGAP8, ARHGDIA, ARHGEF10, ARHGEF10L, ARHGEF11, ARHGEF18, ARHGEF19,
ARHGEF28, ARHGEF3, ARHGEF7, ARHGEF9, ARID1A, ARID1B, ARID3B, ARL2, ARL2BP, ARL4A, ARL5A, ARL6, ARL8B, ARMC3, ARMC5, ARMC6, ARMC8, ARMC9, ARNT2, ARPC1B, ARPC3, ARPC5L, ARRB1, ARRDC2, ARSA,
ARSB, ARSG, ARSI, ART3, ARVCF, ASAH1, ASAP1, ASAP2, ASAP3, ASB11, ASB4, ASB9, ASCC2, ASCL1, ASF1B, ASH1L, ASIP, ASPA, ASPH, ASPNAT, ASPSCR1, ASTE1, ASXL2, ATAD2B, ATAD3A,
ATE1, ATF2, ATF4, ATF7, ATF7IP, ATG10, ATG13, ATG14, ATG3, ATG4B, ATG7, ATIC, ATL2, ATM, ATOH8, ATOX1, ATP10A, ATP11A, ATP12A, ATP13A3, ATP13A4, ATP1A1, ATP1A4, ATP1B3, ATP2B4,
ATP5F1E, ATP6AP1, ATP6V0A1, ATP6V0A4, ATP6V0B, ATP6V0C, ATP6V0D1, ATP6V0E1, ATP6V1B2, ATP6V1C1, ATP6V1D, ATP6V1E1, ATP6V1E2, ATP6V1G1, ATP6V1H, ATP7A, ATP8A2, ATP8B1, ATP8B2, ATP8B4, ATP9A, ATPSCKMT, ATRN, ATRX, ATXN1,
ATXN2, ATXN2L, ATXN3, ATXN7, ATXN7L1, AUH, AVEN, AVL9, AVPI1, AVPR2, AXIN1, AZI2, AZIN1, AZIN2, B3GALT4, B3GALT5, B3GALT6, B3GAT3, B3GNT7, B4GALT3, B4GALT4, B4GALT5, BAALC, BABAM2, BACH1,
BACH2, BAG3, BAGE, BAGE2, BAHCC1, BAIAP2, BAIAP3, BANF2, BANP, BARHL1, BARHL2, BASP1-AS1, BATF3, BAX, BAZ1A, BAZ2B, BBC3, BBS4, BBS5, BBS9, BBX, BCAN, BCAP29, BCAP31, BCAR1,
BCAR3, BCAR4, BCAS1, BCAS3, BCAS4, BCKDK, BCL11A, BCL2, BCL2A1, BCL2L1, BCL2L10, BCL2L13, BCL6, BCL7A, BCL9L, BCO1, BCOR, BCR, BDH1, BEND3, BEND7, BEST1, BFAR, BFSP2, BHLHE23,
BHLHE40, BHLHE41, BICC1, BICD2, BICRA, BID, BIK, BIN3, BIN3-IT1, BIRC6, BIRC7, BLK, BLM, BLOC1S1, BLOC1S3, BLOC1S4, BLOC1S6, BLTP3A, BLVRA, BLVRB, BMF, BMI1, BMP6, BMP7, BMPR1B,
BMS1, BNC2, BNIP2, BNIP3, BNIP3L, BOD1, BOK, BPHL, BPTF, BRCA1, BRD1, BRD2, BRD4, BRD9, BRF1, BRI3, BRSK2, BRWD1, BSG, BTBD10, BTBD6, BTBD8, BTD, BTF3, BTF3L4,
BTG4, BTN3A2, BUB3, BZW2, C1GALT1, C1QTNF1, C1QTNF2, C1QTNF3, C1QTNF6, C1QTNF7, C1QTNF8, C2CD3, C2CD4C, C2CD4D, C3P1, C5AR1, C6, C8orf82, CA12, CA14, CA4, CA5BP1, CA8, CABIN1, CABLES1,
CABP7, CACHD1, CACNA1D, CACNA1H, CACNA2D4, CACNG4, CACYBP, CAD, CADM2, CADPS, CADPS2, CALD1, CALM1, CALML6, CALR, CALU, CAMK1, CAMK1G, CAMK2D, CAMK4, CAMKK1, CAMLG, CAMTA1, CANX, CAP2,
CAPG, CAPN12, CAPN2, CAPN3, CAPN7, CAPRIN1, CAPS, CAPSL, CAPZA2, CAPZB, CARD10, CARD14, CARF, CARM1, CARS1, CASK, CASKIN2, CASP10, CASQ2, CAST, CAT, CATSPERG, CAV1, CBFA2T2, CBFA2T3,
CBFB, CBLB, CBLN1, CBR4, CBX2, CBX3, CBX4, CBX5, CBX6, CBX8, CBY3, CC2D1B, CC2D2A, CCAR1, CCDC12, CCDC125, CCDC126, CCDC13, CCDC136, CCDC140, CCDC146, CCDC24, CCDC33, CCDC43, CCDC57,
CCDC70, CCDC83, CCDC86, CCDC9, CCDC93, CCDC97, CCL16, CCL17, CCL25, CCN1, CCN3, CCN5, CCNB1, CCNB1IP1, CCND1, CCNG1, CCNG2, CCNL1, CCNO, CCNP, CCNT1, CCNYL1, CCR4, CCR6, CCS,
CCSER1, CCSER2, CD101, CD109, CD164, CD200, CD22, CD244, CD247, CD2BP2, CD300LB, CD320, CD44, CD47, CD58, CD59, CD6, CD63, CD68, CD7, CD70, CD74, CD81, CD83, CD8B,
CD9, CD99L2, CDADC1, CDC14A, CDC16, CDC25B, CDC42EP3, CDC5L, CDCA4, CDH1, CDH12, CDH15, CDH17, CDH22, CDH23, CDH3, CDH4, CDH5, CDHR2, CDHR3, CDK15, CDK17, CDK19, CDK20, CDK2AP2,
CDK4, CDK5R1, CDK5RAP2, CDK6, CDK7, CDKAL1, CDKN1A, CDKN1B, CDKN2AIP, CDKN2B-AS1, CDKN2C, CDRT15P1, CDRT4, CDS2, CDV3, CDYL, CEACAM1, CEACAM3, CEBPB, CECR2, CELF2, CELF4, CELF5, CELSR1, CELSR2,
CELSR3, CEMIP2, CEMP1, CENPA, CENPB, CENPH, CENPM, CENPP, CEP112, CEP131, CEP135, CEP162, CEP170B, CEP170P1, CEP250, CEP290, CEP295, CEP43, CEP57, CEP63, CEP68, CEP72, CERK, CERS2, CERS4,
CFAP144, CFAP251, CFAP65, CFAP74, CFAP97, CFDP1, CFL2, CFLAR, CFTR, CGGBP1, CGN, CHAC1, CHAF1A, CHCHD10, CHCHD3, CHCHD5, CHCHD6, CHD2, CHD4, CHD5, CHD6, CHD7, CHD9, CHEK2, CHGA,
CHGB, CHI3L2, CHIC1, CHID1, CHKA, CHKB, CHL1, CHM, CHMP1B, CHMP2B, CHMP3, CHMP4A, CHMP4B, CHMP6, CHN1, CHN2, CHP1, CHPT1, CHRDL1, CHRM1, CHRNA1, CHRNA4, CHRNA7, CHRNB3, CHST1,
CHST10, CHST11, CHST3, CHSY1, CHSY3, CIAO2A, CIB1, CIC, CIDEC, CILK1, CIMAP1C, CINP, CIPC, CISD2, CISH, CIT, CITED2, CITED4, CIZ1, CKS2, CLASP1, CLASRP, CLCC1, CLCN4, CLCN5,
CLCN6, CLCN7, CLDN14, CLDN18, CLDN20, CLDN22, CLEC16A, CLEC2D, CLEC3B, CLIC4, CLIC5, CLIP1, CLK1, CLK3, CLMP, CLN3, CLN6, CLN8, CLNK, CLPB, CLPS, CLPTM1L, CLSTN1, CLSTN2, CLTA,
CLTC, CLXN, CLYBL, CMKLR2, CMTM3, CMTM4, CMTM7, CMTR2, CNBD1, CNDP1, CNDP2, CNGB3, CNIH1, CNIH3, CNKSR3, CNN3, CNNM2, CNNM4, CNOT1, CNOT10, CNOT4, CNOT8, CNPY1, CNPY2, CNTF,
CNTLN, CNTN1, CNTN6, COA4, COBL, COG1, COL11A2, COL13A1, COL14A1, COL15A1, COL18A1, COL19A1, COL20A1, COL22A1, COL23A1, COL25A1, COL4A2, COL6A6, COL9A1, COL9A3, COLEC11, COLEC12, COLGALT1, COLGALT2, COMMD1,
COMMD10, COMMD3, COMMD4, COMMD5, COMMD8, COMMD9, COMT, COMTD1, COPG1, COPS7A, COPS8, COQ10A, COQ7, CORO1C, CORO2B, CORO7, COTL1, COX19, COX20, COX5A, COX7A2, COX7A2L, COXFA4, CP, CPB2,
CPEB1, CPEB3, CPM, CPNE2, CPNE5, CPNE9, CPOX, CPPED1, CPQ, CPSF4L, CPT1A, CPT1C, CPVL, CPXM1, CPZ, CRADD, CRB2, CREB3L2, CREBL2, CREG2, CREM, CRHR2, CRIPAK, CRKL, CROCC,
CROCCP3, CRP, CRPPA, CRTAC1, CRTC2, CRTC3, CRY1, CRYAA, CRYBG2, CRYGA, CRYGC, CRYGN, CRYL1, CRYM, CS, CSDC2, CSE1L, CSGALNACT1, CSGALNACT2, CSK, CSMD1, CSMD3, CSNK1A1, CSNK1D, CSNK1E,
CSPG4, CSRP2, CST5, CSTB, CTBP1, CTBP2, CTDSPL, CTIF, CTNNA1, CTNNAL1, CTNNBL1, CTNND1, CTNND2, CTSB, CTSC, CTSD, CTSF, CTSL, CTSV, CTSZ, CTTN, CTTNBP2, CUBN, CUEDC1, CUEDC2,
CUL4A, CUL4B, CUL5, CUTA, CUX1, CUX2, CXADR, CXCL13, CXCL17, CXCL8, CXCR6, CXXC5, CYB561, CYB561A3, CYB5R2, CYB5R3, CYB5R5, CYC1, CYCS, CYFIP1, CYGB, CYP1A1, CYP20A1, CYP2U1, CYP4F22,
CYP4V2, CYRIA, CYTH1, CYTH3, CYTH4, D2HGDH, DAAM1, DAAM2, DAB1, DAB2, DAB2IP, DACH1, DACT1, DAG1, DAGLB, DAPK1, DAPL1, DAXX, DAZAP1, DBI, DBNL, DBP, DCAF1, DCAF11, DCAF12,
DCAF13, DCAF5, DCHS2, DCK, DCLK1, DCLK2, DCLRE1C, DCT, DCTD, DCTN4, DCTN5, DCUN1D1, DCUN1D4, DCXR, DDAH1, DDB2, DDC, DDIT3, DDIT4, DDR2, DDX10, DDX11, DDX12P, DDX19A, DDX20,
DDX39A, DDX3X, DDX4, DDX42, DDX51, DDX54, DDX55, DDX6, DEDD2, DEFB129, DENND1A, DENND2A, DENND2B, DENND2D, DENND4A, DENND4B, DENND6A, DENR, DEPDC1, DEPDC5, DEPTOR, DERL3, DEXI, DFFA, DGAT2,
DGAT2L6, DGCR5, DGCR6, DGKB, DGKG, DGKH, DHCR24, DHDDS, DHDH, DHFR2, DHRS13, DHRS2, DHRS3, DHRS4, DHRS4L1, DHRS4L2, DHX29, DHX32, DHX33, DHX35, DHX37, DHX38, DHX40, DHX57, DHX58,
DHX9, DIDO1, DIMT1, DIP2B, DIP2C, DIPK1A, DIPK1B, DIPK1C, DIRAS1, DIRC3, DISC1, DKC1, DKK3, DLC1, DLEU2, DLG1, DLG2, DLGAP1, DLGAP1-AS1, DLGAP4, DLL3, DLX2, DMD, DMKN, DMXL2,
DNAAF5, DNAH14, DNAH17, DNAH3, DNAI2, DNAJA4, DNAJB1, DNAJB12, DNAJB14, DNAJB6, DNAJC13, DNAJC15, DNAJC16, DNAJC27, DNAJC8, DNAL1, DNAL4, DNASE1, DNER, DNHD1, DNLZ, DNM1P35, DNM2, DNM3, DNMBP,
DNMT3A, DOC2A, DOCK10, DOCK2, DOCK3, DOCK4, DOCK9, DOHH, DOK3, DOK6, DOK7, DOP1B, DPEP1, DPF3, DPH1, DPH3, DPH5, DPM1, DPP7, DPP9, DPY19L2P2, DPY19L4, DPYD, DPYSL2, DPYSL4,
DPYSL5, DR1, DRC10, DRC3, DRC4, DRC9, DRD3, DROSHA, DSCR4, DSCR9, DST, DSTN, DSTYK, DTNB, DTNBP1, DTX1, DTYMK, DUS3L, DUSP1, DUSP12, DUSP15, DUSP16, DUSP22, DUSP28, DUSP3,
DUSP4, DUSP6, DUSP7, DUSP8, DUSP9, DVL2, DVL3, DYM, DYNC1H1, DYNC1I1, DYNC1LI2, DYNC2I2, DYNC2LI1, DYNLL1, DYNLRB1, DYNLT4, DYRK1A, DYSF, E2F1, E2F3, E2F5, E2F6, E2F8, EAPP, EBF1,
EBF3, ECE1, ECE2, ECHDC1, ECHDC3, ECHS1, ECI1, ECPAS, ECSIT, ECT2L, EDA, EDC3, EDN2, EDNRB, EEA1, EEF2, EEF2K, EEFSEC, EEIG1, EEIG2, EEPD1, EFCAB6, EFCC1, EFEMP1, EFEMP2,
EFHD1, EFHD2, EFL1, EFNA3, EFNA5, EGFL8, EGFR, EGLN2, EGOT, EHD1, EHD4, EHHADH, EHMT2, EI24, EID3, EIF1, EIF2AK3, EIF2B2, EIF2B3, EIF2B5, EIF2S2, EIF3A, EIF3B, EIF3G, EIF3K,
EIF4A2, EIF4A3, EIF4B, EIF4E2, EIF4EBP1, EIF4EBP3, EIF4G1, EIF4H, EIF5A2, EIF5B, EIF6, EIPR1, ELAC1, ELAPOR1, ELAVL3, ELAVL4, ELF3, ELFN1, ELFN2, ELK3, ELK4, ELL, ELMO2, ELMOD3, ELOVL1,
ELOVL4, ELOVL6, EMC2, EMC3, EMC8, EML6, EMP1, EN1, EN2, ENAH, ENDOD1, ENDOU, ENO1, ENO2, ENOPH1, ENOX1, ENTPD6, ENTR1, ENTREP1, ENTREP2, ENTREP3, EP400, EPAS1, EPB41, EPB41L1,
EPB41L2, EPB41L3, EPB41L5, EPC1, EPG5, EPHA3, EPHA5, EPHA6, EPHB3, EPHX4, EPM2A, EPN2, EPOR, EPS15, EPS15L1, EPS8L1, EPS8L2, EPS8L3, ERBB3, ERBIN, ERC1, ERC2, ERCC1, ERCC4, ERCC6,
ERF, ERG, ERH, ERICH1, ERLIN1, ERLIN2, ERO1A, ERP27, ERP29, ERRFI1, ERVFRD-1, ESCO1, ESCO2, ESD, ESF1, ESPNP, ESRP2, ESRRA, ETFA, ETNK2, ETS1, ETV1, ETV3, ETV3L, ETV4,
ETV5, ETV6, EVA1A, EVC, EVI5, EVI5L, EVPL, EWSAT1, EWSR1, EXD3, EXOC2, EXOC4, EXOSC10, EXPH5, EXT1, EXTL1, EYA1, EYA2, EYA3, EYA4, EYS, F2, F5, FAABTP, FABP3,
FABP6, FADD, FADS1, FADS2, FADS3, FAF1, FAH, FAHD1, FAHD2A, FAIM2, FAM117B, FAM120B, FAM124A, FAM124B, FAM131A, FAM131C, FAM13A, FAM149A, FAM149B1, FAM161A, FAM162A, FAM163A, FAM167B, FAM168A, FAM168B,
FAM174B, FAM178B, FAM180B, FAM187B, FAM20C, FAM43A, FAM50A, FAM53B, FAM53C, FAM76A, FAM78B, FAM81A, FAM86DP, FANCA, FANCC, FANCL, FANK1, FARP1, FARP2, FARS2, FARSB, FASN, FASTKD2, FASTKD4, FAT1,
FAT2, FAT3, FBF1, FBH1, FBLN2, FBLN7, FBN2, FBRS, FBRSL1, FBXL13, FBXL14, FBXL17, FBXL2, FBXL5, FBXL7, FBXO10, FBXO11, FBXO16, FBXO17, FBXO21, FBXO25, FBXO32, FBXO44, FBXO7, FBXW5,
FBXW8, FCGR2A, FCHSD2, FCRL6, FCRLB, FCSK, FDX1, FDX2, FECH, FEM1B, FEN1, FER1L6, FERMT3, FETUB, FEZ1, FGD1, FGD4, FGD5, FGD6, FGF1, FGF12, FGF13, FGF14, FGFBP3, FGFR4,
FGFRL1, FGGY, FGR, FHAD1, FHIP1A, FHIP2A, FHL2, FIBCD1, FIG4, FIGNL1, FIS1, FITM2, FJX1, FKBP1A, FKBP1AP1, FKBP5, FKBP9, FKBP9P1, FLCN, FLNB, FLOT2, FLYWCH1, FMN1, FMN2, FMNL2,
FMOD, FMR1, FN3K, FNBP1, FNBP1L, FNBP4, FNDC3A, FNDC3B, FNIP1, FNIP2, FNTB, FOS, FOSB, FOSL2, FOXD1, FOXK1, FOXK2, FOXL2, FOXN3, FOXO3, FOXP2, FOXRED2, FRAT2, FREM2, FRG1,
FRMD3, FRMD4A, FRMD4B, FRMD5, FRMD6, FRMPD4, FRRS1, FRS2, FRY, FRYL, FSCB, FSCN1, FSTL1, FSTL3, FSTL4, FTH1, FTL, FTMT, FTO, FUBP1, FUNDC2, FUS, FUZ, FXYD3, FYB1,
FYN, FZD4, FZD6, FZD7, G3BP1, G6PC3, GAA, GAB1, GAB2, GAB4, GABARAP, GABARAPL2, GABBR2, GABRG3, GABRR2, GADD45B, GADL1, GAL, GALE, GALK1, GALK2, GALM, GALNT10, GALNT11, GALNT15,
GALNT9, GAN, GANAB, GAPDH, GAR1, GAREM1, GARNL3, GARS1, GART, GAS2, GAS2L3, GAS6, GAS7, GAST, GATA2, GATA6, GATAD1, GATAD2A, GATB, GATD1, GBA1, GBA1LP, GBE1, GBF1, GBP2,
GCLC, GCM1, GCN1, GCNT2, GCNT4, GCOM1, GDA, GDF15, GDNF, GDPD5, GEMIN7, GEMIN8, GET3, GFM1, GFOD2, GFPT1, GFRA3, GGA1, GGA2, GGCT, GGNBP1, GGT6, GHR, GHRH, GIGYF1,
GIGYF2, GINS1, GIPC1, GIT2, GJA3, GJB1, GJB2, GJC1, GJC3, GK, GKN1, GLB1, GLI1, GLI2, GLIS1, GLS, GLT8D1, GLTP, GLUD1, GLUL, GLYR1, GM2A, GMDS, GMEB2, GMFB,
GMNN, GMPR, GMPS, GNA11, GNA12, GNA13, GNA14, GNAI1, GNAI3, GNAL, GNAO1, GNAS, GNAZ, GNB1, GNB1L, GNB2, GNB4, GNG12, GNG2, GNG4, GNG5, GNG7, GNLY, GNPDA1, GNPTAB,
GNPTG, GNS, GOLGA1, GOLGA3, GOLGA4, GOLGA5, GOLGA6A, GOLGA7B, GOLIM4, GOLPH3, GP6, GPAT3, GPAT4, GPBP1, GPCPD1, GPD1L, GPHN, GPIHBP1, GPM6A, GPM6B, GPNMB, GPR107, GPR137B, GPR143, GPR146,
GPR15, GPR157, GPR158, GPR161, GPR176, GPR179, GPR3, GPR31, GPR4, GPR68, GPR84, GPR88, GPRC5A, GPRC5B, GPRC5D, GPRIN1, GPRIN3, GPSM2, GPSM3, GPX1, GPX4, GPX6, GRAMD4, GRAP2, GRB10,
GREB1, GREB1L, GREM1, GRHL2, GRHL3, GRIA4, GRIK2, GRIK3, GRIN2A, GRIN2C, GRINA, GRK3, GRK4, GRK5, GRK7, GRM1, GRM5, GRM8, GRN, GRPEL2, GSAP, GSDMA, GSG1, GSG1L, GSK3B,
GSN, GSPT1, GSR, GSS, GSTA3, GSTM4, GSTT2B, GSX1, GTF2A1, GTF2B, GTF2F2, GTF2H1, GTF3A, GTF3C1, GTF3C2, GTF3C4, GTPBP2, GTSE1-DT, GUCY1B2, GUCY2GP, GUF1, GXYLT1, GXYLT2, GYG1, GYG2,
GYPC, GZF1, GZMH, H1-9P, H2AZ2, H2BC21, H3C4, H4C1, H6PD, HABP2, HABP4, HACD1, HACD3, HACL2, HADH, HAGHL, HAO2, HAR1B, HAS2, HAUS5, HAUS6, HAUS8, HBEGF, HBP1, HBS1L,
HCCAT5, HCFC1R1, HCG27, HCG4, HCG4B, HCK, HCN2, HDAC11, HDAC2, HDAC4, HDAC5, HDAC8, HDGF, HDHD5, HDHD5-AS1, HECW1, HEG1, HELQ, HELT, HELZ, HELZ2, HEMK2, HERC1, HERC2, HERC5,
HERPUD1, HES1, HEXB, HEXIM1, HEY1, HEY2, HEYL, HHAT, HIBADH, HIBCH, HIF1A, HINFP, HIP1, HIP1R, HIPK2, HIRA, HIRIP3, HIVEP1, HIVEP2, HIVEP3, HK1, HK2, HKDC1, HLA-A, HLA-DPB2,
HLA-G, HLA-H, HLCS, HLF, HM13, HMBOX1, HMCN1, HMG20B, HMGA1, HMGA2, HMGCL, HMGCS1, HMGN2, HMGN3, HMGN4, HMOX1, HMOX2, HNF4A, HNMT, HNRNPAB, HNRNPD, HNRNPDL, HNRNPF, HNRNPH3, HNRNPL,
HNRNPLL, HNRNPU, HNRNPUL1, HOGA1, HOOK2, HORMAD2, HOXA13, HOXA3, HOXA5, HOXB7, HOXC13, HP1BP3, HPCAL1, HPD, HPDL, HPGD, HPS1, HPS3, HPS4, HPSE2, HPX, HR, HRH3, HRH4, HS1BP3,
HS3ST2, HS3ST4, HSBP1L1, HSD11B1L, HSD17B14, HSDL1, HSF2, HSF2BP, HSF4, HSP90AA1, HSP90B3P, HSPA12A, HSPA4, HSPA9, HSPB1, HSPB2, HSPBAP1, HSPD1, HSPG2, HTR2A, HTRA1, HTRA3, HTT, HUS1, HYDIN,
HYKK, HYOU1, IARS1, ICA1, ICA1L, ICAM1, ICE1, ICE2, ID1, ID2, ID3, IDH1, IDH3B, IER2, IER3, IER5, IER5L, IFI16, IFI27, IFI27L2, IFI35, IFI44, IFI44L, IFI6, IFIT3,
IFITM4P, IFNAR1, IFNGR2, IFNK, IFRD1, IFT38, IFT70A, IFT81, IFT88, IGDCC3, IGF1R, IGF2BP2, IGF2BP3, IGF2R, IGFBP7, IGSF11, IGSF3, IGSF6, IGSF8, IKBKB, IL10, IL12RB2, IL16, IL17D, IL17REL,
IL19, IL1RAP, IL22RA2, IL23R, IL24, IL27RA, IL4I1, IL6R, IL7R, ILF3, ILKAP, IMMP2L, IMP3, IMPDH2, INCENP, ING5, INHBC, INO80, INO80D, INPP4B, INPP5B, INSC, INSIG1, INTS1, INTS3,
INTS9, IPO11, IPO13, IPO8, IQCE, IQCK, IQGAP3, IQSEC1, IRF2BP2, IRF4, IRF9, IRS1, IRS2, IRX1, IRX4, IRX6, ISCA1, ISG20, ISG20L2, ISLR2, ISM1, ISOC2, IST1, ISY1, ITFG2,
ITGA6, ITGA9, ITGAM, ITGB2, ITGB3, ITGB5, ITGB6, ITGB8, ITPA, ITPK1, ITPK1-AS1, ITPKB, ITPR1, ITPR2, ITPR3, ITSN1, ITSN2, IVNS1ABP, JADE1, JADE2, JAG1, JAG2, JAK1, JAK2, JAKMIP1,
JAML, JARID2, JAZF1, JDP2, JMJD7-PLA2G4B, JMY, JOSD1, JPH3, JUN, JUNB, JUND, KANK1, KANK2, KANK4, KANSL1, KANSL3, KAT2B, KAT5, KAT6A, KAT6B, KATNB1, KATNIP, KAZN, KBTBD2, KCMF1,
KCNA2, KCNAB1, KCNAB2, KCNB1, KCND3, KCNE4, KCNG3, KCNH1, KCNH3, KCNIP3, KCNJ10, KCNJ16, KCNJ4, KCNN1, KCNN2, KCNN3, KCNQ1, KCNQ1OT1, KCNQ2, KCNQ5, KCNS3, KCNU1, KCNV2, KCTD14, KCTD17,
KCTD5, KDM2B, KDM3B, KDM4B, KDM4C, KDM4E, KDM5B, KDM6A, KDM6B, KHDRBS1, KHDRBS3, KHK, KHSRP, KIAA0040, KIAA0087, KIAA0232, KIAA1549, KIAA1671, KIAA1755, KIAA2013, KIF13A, KIF13B, KIF16B, KIF17, KIF1A,
KIF3B, KIF3C, KIF6, KIFC1, KIFC3, KIN, KIRREL1, KIRREL3, KIT, KLC1, KLF10, KLF11, KLF12, KLF14, KLF15, KLF16, KLF3, KLF3-AS1, KLF4, KLF5, KLF7, KLF9, KLHDC2, KLHDC4, KLHL12,
KLHL15, KLHL21, KLHL22, KLHL24, KLHL29, KLHL31, KLHL32, KLHL38, KLHL42, KLHL5, KLHL6, KLHL7, KLK4, KLKP1, KLRG2, KMT2B, KMT2E-AS1, KNCN, KPNA1, KPNA2, KPNA3, KPNA4, KRABD3, KREMEN1, KREMEN2,
KRT19, KRT23, KRT77, KRT85, KRTAP19-1, KTI12, KYAT3, L3MBTL1, L3MBTL2, LACTB2, LAG3, LAGE3, LAMA1, LAMA2, LAMA3, LAMA5, LAMC1, LAMC3, LAMP1, LAMP2, LAMP3, LAMTOR2, LAMTOR3, LAMTOR5, LANCL2,
LAPTM4A, LAPTM5, LARGE1, LARP1, LARP4, LARS2, LASP1, LATS2, LBR, LBX2, LCE2A, LCMT1, LCN10, LCORL, LCP2, LDB1, LDB3, LDHA, LDHAL6A, LDHAL6B, LDHD, LDLRAD1, LDLRAD3, LDLRAP1, LEAP2,
LEF1, LEKR1, LELP1, LEMD2, LEMD3, LEP, LFNG, LGALS3, LGALS3BP, LGI1, LGI3, LGR4, LHB, LHFPL2, LHFPL3, LHFPL6, LHPP, LHX2, LIG1, LIG3, LIMA1, LIMCH1, LIMD1, LIMD2, LIMK2,
LIMS1, LIN52, LIN54, LINC-PINT, LINC00029, LINC00111, LINC00207, LINC00339, LINC01816, LINC02381, LINC03122, LINC03147, LINGO1, LINGO2, LINS1, LIPC, LIPG, LIPT1, LITAF, LMBR1, LMBR1L, LMCD1, LMF1, LMF2, LMLN,
LMNA, LMO1, LMOD3, LMTK2, LMTK3, LMX1B, LNPK, LNX2, LONP1, LONP2, LONRF2, LOX, LOXL1, LOXL4, LPAR1, LPCAT2, LPGAT1, LPIN1, LPIN2, LPIN3, LPL, LPP, LRATD2, LRBA, LRCH1,
LRCH3, LRFN4, LRGUK, LRIG1, LRIG2, LRIG3, LRP11, LRP2, LRP4, LRP5, LRP8, LRPAP1, LRPPRC, LRRC1, LRRC14B, LRRC36, LRRC37A3, LRRC37B, LRRC39, LRRC47, LRRC52, LRRC58, LRRC8A, LRRC8B, LRRC8D,
LRRFIP1, LRRFIP2, LRRK1, LSAMP, LSG1, LSM10, LSM14A, LSM14B, LSM2, LSM5, LSS, LTBP2, LTBP3, LTBP4, LTBR, LUC7L3, LY6E-DT, LYPD3, LYPD6B, LYRM2, LYRM7, LYSMD3, LYSMD4, LYST, LZIC,
LZTFL1, LZTR1, LZTS1, LZTS2, M6PR, MACC1, MACF1, MACROD1, MACROD2, MAD1L1, MAD2L1BP, MADCAM1, MADD, MAEA, MAFB, MAFF, MAFK, MAGI2, MAGI3, MAL, MALAT1, MALL, MAML2, MAML3, MAMLD1,
MAN1A2, MAN1C1, MAN2A2, MAP1LC3B, MAP1S, MAP2, MAP2K2, MAP2K3, MAP2K5, MAP3K11, MAP3K12, MAP3K14, MAP3K9, MAP4K4, MAP6D1, MAPK1, MAPK12, MAPK13, MAPK3, MAPK4, MAPK6, MAPK8IP3, MAPKAP1, MAPKAPK3, MAPKAPK5,
MAPKBP1, MAPRE2, MAPT, MARCKSL1, MARK3, MARK4, MARVELD2, MASP1, MAST1, MAST2, MAST4, MASTL, MATCAP2, MATN1, MATN4, MATR3, MAU2, MAX, MAZ, MBD1, MBD3, MBD6, MBL1P, MBLAC1, MBLAC2,
MBNL1, MBNL1-AS1, MBNL2, MBOAT1, MBP, MBTPS2, MC1R, MC3R, MCAM, MCC, MCCC1, MCCC2, MCF2L, MCF2L2, MCFD2, MCHR1, MCM2, MCOLN1, MCOLN2, MCRIP2, MCU, MCUR1, MDGA1, MDGA2, MDM4,
MDN1, ME3, MECOM, MECP2, MED10, MED11, MED13, MED13L, MED15, MED25, MED26, MED27, MED28, MED9, MEF2C, MEF2D, MEGF10, MEGF11, MEGF6, MEI1, MEIS1, MEIS2, MELTF, MEMO1, MEOX1,
MERTK, MESD, MET, METRNL, METTL16, METTL21A, MEX3D, MFAP3L, MFF, MFGE8, MFHAS1, MFSD1, MFSD11, MFSD2A, MGA, MGAT1, MGAT2, MGAT5, MGAT5B, MGLL, MGRN1, MIAT, MIB2, MICAL1, MICAL2,
MICAL3, MICALL1, MICU1, MID1, MID1IP1, MIDN, MIEF1, MIF, MIGA1, MIGA2, MIIP, MINDY1, MINDY2, MINDY3, MIOX, MIPEP, MIR101-1, MIR1205, MIR1249, MIR1257, MIR125B2, MIR1266, MIR1281, MIR1289-2, MIR142,
MIR146A, MIR1471, MIR148A, MIR17HG, MIR1827, MIR185, MIR1913, MIR193A, MIR193B, MIR219A2, MIR23A, MIR24-1, MIR298, MIR29B1, MIR30C2, MIR30D, MIR320B1, MIR339, MIR340, MIR34A, MIR450B, MIR532, MIR548A3, MIR548H3, MIR548K,
MIR548Q, MIR549A, MIR570, MIR574, MIR591, MIR604, MIR613, MIR614, MIR629, MIR634, MIR663A, MIR874, MIR9-2HG, MIR922, MIR92B, MIR941-1, MIRLET7A1, MIRLET7A2, MIRLET7A3, MIRLET7B, MITF, MKNK2, MKRN3, MKS1, MLANA
